zinc ion transport
Gallus gallus, Gene Ontology annotations

The directed movement of zinc (Zn II) ions into, out of or within a cell, or between cells, by means of some agent such as a transporter or pore.

Identifier: GO:0006829
Synonyms: zinc II ion transport; zinc transport
Parent terms: is a transition metal ion transport
Child terms with annotated genes: zinc ion transmembrane transport (25)
Aspect: biological process
Evidence codes: IBA biological aspect of ancestor; IEA electronic annotation; IGI genetic interaction; ISS sequence or structural similarity

Genes annotated directly (4):
- SLC11A1 (solute carrier family 11 member 1): involved in, IGI with UniProtKB:P38356 PMID:17932044
- SLC30A6 (solute carrier family 30 member 6): involved in, IBA
- SLC30A9 (solute carrier family 30 member 9): involved in, IEA; IBA
- SLC39A13 (solute carrier family 39 member 13): involved in, ISS

Genes annotated directly: involved in, IEA (10):
SLC39A8, SLC39A9, SLC39A3, SLC30A1, SLC39A5, SLC39A11, SLC30A7, SLC30A8, A0A8V0YTP2, SLC30A5

Further genes annotated to more specific terms (11):
- SLC30A10 (solute carrier family 30 member 10)
- SLC39A10 (solute carrier family 39 member 10)
- SLC30A2 (solute carrier family 30 member 2)
- AP3D1 (adaptor related protein complex 3 delta 1 subunit)
- SLC30A4 (solute carrier family 30 member 4)
- SLC39A12 (solute carrier family 39 member 12)
- SLC30A3 (solute carrier family 30 member 3)
- TMEM163 (transmembrane protein 163)
- SLC1A1 (solute carrier family 1 member 1)
- SLC39A6 (solute carrier family 39 member 6)
- TRPM2 (transient receptor potential cation channel subfamily M member 2)
